Organism: Homo sapiens
Source: Enrichr library DisGeNET
Set type: genes associated with a disease
Resource: https://www.disgenet.org

Genes (29):
- ABCC6 (ATP binding cassette subfamily C member 6)
- ACVRL1 (activin A receptor like type 1)
- APP (amyloid beta precursor protein)
- CCM2 (CCM2 scaffold protein)
- CST3 (cystatin C)
- ENG (endoglin)
- F7 (coagulation factor VII)
- FH (fumarate hydratase)
- JAK2 (Janus kinase 2)
- KIF1B (kinesin family member 1B)
- KRIT1 (KRIT1 ankyrin repeat containing)
- MAX (MYC associated transcriptional regulator X)
- MDH2 (malate dehydrogenase 2)
- PDCD10 (programmed cell death 10)
- PLAT (plasminogen activator, tissue type)
- PLAU (plasminogen activator, urokinase)
- PROS1 (protein S)
- RET (ret proto-oncogene)
- SDHA (succinate dehydrogenase complex flavoprotein subunit A)
- SDHAF2 (succinate dehydrogenase complex assembly factor 2)
- SDHB (succinate dehydrogenase complex iron sulfur subunit B)
- SDHC (succinate dehydrogenase complex subunit C)
- SDHD (succinate dehydrogenase complex subunit D)
- SH2B3 (SH2B adaptor protein 3)
- SLC23A1 (solute carrier family 23 member 1)
- TMEM127 (transmembrane protein 127)
- UBIAD1 (UbiA prenyltransferase domain containing 1)
- USP18 (ubiquitin specific peptidase 18)
- VHL (von Hippel-Lindau tumor suppressor)

Gene set: Brain hemorrhage
